Organism: Sus scrofa
Source: Gene Ontology annotations
Aspect: biological process
Evidence codes: IBA biological aspect of ancestor; IEA electronic annotation

Genes annotated directly (5):
- FST (follistatin): involved in, IBA
- SFRP4 (secreted frizzled related protein 4): involved in, IEA
- TWSG1: involved in, IBA
- ITGA3 (integrin subunit alpha 3): involved in, IEA
- TFAP2B (transcription factor AP-2 beta): involved in, IEA

Further genes annotated to more specific terms (52):
ARK2C, CCN1, CER1, CHRD, CHRDL1, CHRDL2, CRB2, DLX1, ELAPOR2, ENG, ERFE, FBN1, FBXL15, FKBP8, FOXD1, FSTL3, GDF2, GDF3, GDF5, GPR155, GREM1, HIPK2, HTRA3, KDR, LRP2,
NBL1, NGLY1, NOG, NOTCH1, NUMA1, PPP1R8, SCUBE3, SKI, SKIL, SKOR1, SKOR2, SMAD2, SMAD6, SMAD7, SMURF2, SOST, SOSTDC1, SOX11, SULF1, TMEM53, TNFAIP6, TRIM33, UBE2O, VWC2, VWC2L,
WNT1, ZNF423

GO term: regulation of BMP signaling pathway
Any process that modulates the frequency, rate or extent of the activity of any BMP receptor signaling pathway.
Identifier: GO:0030510
Synonyms: regulation of BMP signalling pathway; regulation of bone morphogenetic protein signaling pathway; regulation of bone morphogenetic protein signalling pathway
Parent terms: is a regulation of transmembrane receptor protein serine/threonine kinase signaling pathway; is a regulation of cellular response to growth factor stimulus
Regulates: regulates BMP signaling pathway
Child terms with annotated genes: positive regulation of BMP signaling pathway (21); negative regulation of BMP signaling pathway (32)
